# Nrip1 (nuclear receptor interacting protein 1)

Organism: Mus musculus
Source: TFLink, small-scale evidence

Targets (3):
- Ucp1 (uncoupling protein 1 (mitochondrial, proton carrier)): inferred by curator [TRRUST]; PMID 29087512, 16227589, 18195045
- Cidea (cell death-inducing DNA fragmentation factor, alpha subunit-like effector A): inferred by curator [TRRUST]; PMID 29087512, 18794372
- Pou5f1 (POU domain, class 5, transcription factor 1): inferred by curator [TRRUST]; PMID 24489122, 29087512
